Abnormal Gait MP:0001406
Mus musculus, Enrichr library MGI Mammalian Phenotype Level 4 2024

Set type: genes associated with a phenotype
Resource: http://www.informatics.jax.org/

Genes (460):
Dcc, Acan, Acbd5, Ache, Acy1, Adcy1, Afg3l2, Agl, Aifm1, Aktip, Ank, Ank3, Ap3b2, Arl6ip1, Armh4, Arpc5l, Arsa, Arsb, Arvcf, Arx, Asah1, Aspa, Ass1, Atcay, Atl1,
Atn1, Atoh1, Atp13a2, Atp1a3, Atp2b1, Atp2b2, Atp5mg, Atp5mk, Atp7a, Atp8a2, Atrn, Atxn1, Atxn7, Babam2, Bace1, Bahcc1, Baiap2l2, Barx2, Bbs5, Bckdk, Bicd2, Bmal1, Brinp2, Brip1, Bscl2,
Btd, Ca8, Cacna1a, Cacna1b, Cacna1g, Cacna2d2, Cacnb4, Cacng2, Canx, Caskin1, Casp3, Cast, Cav1, Cbln1, Ccr2, Cd300a, Cdh23, Cend1, Cerk, Cfap276, Cftr, Chchd10, Chn1, Chrnb1, Cimap1d,
Clcn1, Clcn3, Cldn11, Cldn19, Clic5, Cln3, Clp1, Clstn3, Cmas, Cntn1, Cntnap1, Col1a1, Col1a2, Coq9, Cp, Cpe, Cplx2, Cstb, Ctsa, Cwh43, Cyb561, Cyba, Cyp19a1, Dab1, Dapk1,
Cit, Dixdc1, Dlg5, Dmd, Dmrt3, Dnah5, Dnm1, Dnm2, Dock3, Dok7, Drd2, Dscam, Dst, Dync1h1, Dync1li1, Ebf2, Efl1, Efnb3, Egr2, Egr3, Eif4e3, Elavl4, Elmod1, Elmod2, Elp2,
Emc10, En1, Enpp1, Epb41l3, Epha4, Errfi1, Espn, Esyt1, Ethe1, Faf1, Fam91a1, Fbn2, Fbxo41, Fcgr2b, Fgf14, Fgf22, Fgfr3, Fig4, Flnb, Foxa2, Foxb1, Frmd6, Frrs1l, FTL, Fus,
Fxr1, Fzd4, Gaa, Gabbr1, Gabrg2, Gal3st1, Galc, Gan, Gars1, Gas1, Gbx1, Gdap1, Gde1, Gdf5, Glb1, Glra1, Glrb, Gnao1, Gnptab, Gosr2, Gpd1, Gpr156, Gpr22, Gpr33, Gria1,
Grid2, Grin3b, Grm1, Gsk3a, Gtf2ird1, GULOP, Gusb, Hcn1, Hcn2, Hcrt, Hells, Herc1, Hexa, Hexb, Hfe, Hip1, Hipk2, Hmox2, Hoxa2, Hoxb8, Hoxc8, Hoxd10, Hprt1, Hsd17b4, Hspg2,
Htra2, Htt, Ids, Idua, Ifi204, Ifnar1, Ift56, Ighmbp2, Il17ra, Immt, Inhbb, Ip6k3, Ireb2, Itsn1, Jam3, Kcna1, Kcna2, Kcnb1, Kcne1, Kcnj6, Kcnma1, Kcnn2, Kcnq1, Kif14, Klhl1,
Kmt2d, Lama2, Lamb1, Large1, Lefty1, Lepr, Lingo3, Lipi, Lmna, Lpin1, Lrig3, Lrrk1, Lyn, Lyst, Map1b, Map2k2, Marco, Marveld1, Mboat7, Mcoln1, Mdga2, Mecp2, Meox2, Mfn2, Micu1,
Minar2, MIR199A2, Mir34a, Mir96, Mmp14, MORC2, Mpz, Mpzl2, Msi2, Msra, Mag, Psap, Mtm1, Mtmr2, Musk, Myh4, Myo5a, Myo6, Myo7a, Myo9a, Mysm1, Nab2, Nacc2, Napa, Ndrg1,
Ndrg4, Ndufa10, Ndufs4, Neb, Nedd4, Nek7, Nemf, Neu1, Ngf, Ngfr, Nnt, Nox3, Npas3, Npc1, Npepps, Cnp, Npr2, Nptn, Nrros, Nrxn2, Ntsr2, Oca2, Opa3, Ostm1, P2rx5,
Park7, Pbrm1, Pcdh10, Pcdh15, Pde1a, Pdia6, Pex2, Phex, Phyh, Pi4k2a, Pink1, Pla2g6, Plcb4, Plcz1, Plp1, Plpp7, Poc1a, Pole4, Polr3a, Pou3f4, Pou4f3, Pparg, Ppfia2, Ppp2r5c, Ppp4r3b,
Ppt1, Prdm4, Prepl, Mbp, Prg4, Prkcg, Prmt8, Prx, Psmc2, Ptchd1, Pthlh, Ptprr, Pura, Pmp22, Pycr2, Qki, Rab18, Rccd1, Reep1, Reln, Rgl3, Rgn, Rnd3, Rnf10, Rora,
Rorb, Runx3, Ryk, Sacs, Samd4, Scn1a, Scn4b, Scn8a, Scrib, Scyl1, Selenop, Sema3f, Setdb2, Sez6l, Sgce, Sgcg, Shank1, Shank3, Sirt3, Sirt4, Skor2, Slc12a5, Slc12a6, Slc17a5, Slc25a12,
Slc26a11, Slc26a4, Slc4a10, Slc5a5, Slc6a2, Slc6a5, Slc9a1, Slurp1, Smn1, Smoc1, Snapc1, Sod1, Sod2, Sorl1, Sox14, Spart, Spast, Sptbn2, Sptbn4, Stat1, Stk3, Strbp, Stx6, Sult4a1, Svop,
Syt4, Taco1, Tbc1d7, Tbx10, Tcf4, Tecpr2, Tent5a, Tfrc, Th, Thap1, THUMPD3-AS1, Tk2, Tmc1, Tmem51, Tmlhe, Tnfrsf11b, Tnks, Tor1a, Tox2, TP53BP2, Tpo, Tpp1, Trak1, Trim39, Trpc3,
Tubb2a, Tubb4a, Twist1, Twsg1, Txlna, Ube2b, Ube3a, Ube3c, Ube4b, Uchl1, Ugt8a, Uhrf1, Unc5c, Usp22, Vdr, Vegfa, Vipr1, Vps13a, Vps35, Washc4, Wdr81, Whrn, Wnt1, Wnt7a, Zbtb16,
Zfp106, Zfp212, Zfp287, Zfp423, Zfp830, Zfyve26, Zic1, Zic5, Zmpste24, ZSCAN5A
